Set: ZNF655 human tf ARCHS4 coexpression
Species: Homo sapiens
Database: Enrichr library ARCHS4 TFs Coexp
Set type: genes whose expression correlates most with the named gene across public RNA-seq samples
Resource: http://amp.pharm.mssm.edu/archs4

Genes (299):
ABCA7, ABHD6, AC002400.1, AC007969.5, AC011933.2, ADCY7, ADGRE5, ADHFE1, ADPGK, ADPRM, AHNAK, AHSA2P, AKAP13, AKNA, ALOX5, ANKRD44, AOAH, AP000347.2, AP000769.1, APBB1IP, ARAP2, ARHGAP25, ARHGAP30, ARHGAP4, ARHGAP45,
ARHGAP9, ARHGEF1, ATM, ATP11B, ATP2A3, ATXN7, B2M, BANK1, BCAS4, BIRC6, BLK, BLTP1, BMAL1, BTAF1, BTG1, BTN3A1, BTN3A3, C11orf21, CARD11, CARD8, CASP8, CCDC88B, CCDC88C, CD19, CD22,
CD247, CD28, CD3E, CD48, CD5, CD53, CD6, CD7, CDC42SE1, CFLAR, CHD2, CIITA, CLEC2D, CLK1, COPZ2, CTB-133G6.1, CTD-2207O23.3, CTSS, CUL9, CX3CR1, CXCR4, CYLD, CYTH1, CYTIP, DDHD1,
DDX17, DDX5, DEF6, DENND1C, DENND4A, DGKQ, DNAH1, DNHD1, DOCK10, DOCK11, DOCK2, DOCK8, DYRK1A, ELOCP19, EMB, ETS1, EVI2B, EVL, FAM53B, FCGR2B, FCGR2C, FCRL1, FCRLA, FGD2, FGD3,
FGFBP3, FGR, FMNL1, FNBP4, FP325331.1, FYB1, GIMAP5, GOLGA8A, GPR174, GPRIN3, GRAP, GRAPL, GRK2, GVINP1, HAPSTR1, HCLS1, HECA, HELZ, HERC1, HLA-DOB, HLA-E, HVCN1, IKZF1, IKZF3, IL10RA,
IL16, IL7R, INPP5D, ITGA4, ITGAL, ITK, ITSN2, JAK3, KDM2A, KDM5D, KDM7A, KLF13, KLF3, KMT2C, KMT2E, LAPTM5, LCK, LCP1, LCP2, LEF1, LENG8, LGALS9B, LGALS9C, LIMD2, LNPEP,
LRCH4, LY9, LYST, MACF1, MAP3K1, MAP3K14, MAP3K2, MAP4K1, MARCHF1, MARF1, MBNL1, MCL1, MLLT6, MPEG1, MS4A1, MTND5P26, MYO15B, MYO1G, N4BP2L2, NCKAP1L, NFKBIZ, NLRC3, NLRC5, NLRP1, NR2C2,
NSUN5P1, OGT, P2RX5, P2RY10, PARP12, PARP14, PARP15, PARP8, PARVG, PIK3CD, PIK3R5, PIKFYVE, PLCB2, PLEKHA2, POLM, PPP1R3F, PRDM2, PRKCB, PRKCH, PSMB9, PSTPIP1, PTK2B, PTPN6, PTPRC, PTPRJ,
RAB44, RAPGEF1, RASAL3, RASGRP1, RASGRP2, RASSF5, RBL2, RBM33, RBM39, RCSD1, RESF1, RFFL, RICTOR, RIPOR2, RNF166, RNF169, RORA, RP11-107K17.2, RP11-1094M14.8, RP11-284B18.3, RP11-299J3.6, RP11-488L18.4, RP11-564A8.8, RP11-632K20.7, RP11-686D22.10,
RP11-9L18.2, RPL13AP, RUNX3, RWDD1, SAMSN1, SASH3, SEM1P1, SEMA4D, SETX, SF3B1, SFI1, SH3BP2, SLC12A6, SLC38A11, SLC7A6, SLFN12L, SMCHD1, SMG1, SMG1P1, SMG1P2, SNRK, SP100, SP140, SPG11, SRRM2,
SRSF5, SSH2, STARD5, STAT6, STK17B, STK4, STX16, STX7, SUN2, SYNE1, SYNE3, SYNRG, TAGAP, TBC1D10C, TCF7, TEP1, TGOLN2, THEMIS2, TMC6, TMC8, TMEM63A, TNFRSF14, TRAF3IP3, TRAF5, TRANK1,
TRAPPC10, TRBV26OR9-2, TRIM38, TTLL3, TUBGCP6, TXNIP, UBA7, USP15, USP34, UTRN, VPS13C, WAS, WASH5P, WASHC4, WIPF1, XRN1, YAF2, ZAP70, ZBTB40, ZDHHC4P1, ZKSCAN8, ZNF276, ZNF767P, ZZEF1
